# norepinephrine biosynthetic process

Organism: Danio rerio
Source: Gene Ontology annotations
Aspect: biological process
Evidence codes: IBA biological aspect of ancestor

The chemical reactions and pathways resulting in the formation of norepinephrine, a hormone secreted by the adrenal medulla, and a neurotransmitter in the sympathetic peripheral nervous system and in some tracts in the central nervous system. It is also the demethylated biosynthetic precursor of epinephrine.

Genes annotated directly (1):
- th2 (tyrosine hydroxylase 2): involved in, IBA

Identifier: GO:0042421
Synonyms: levarterenol biosynthesis; levarterenol biosynthetic process; noradrenaline biosynthesis; noradrenaline biosynthetic process; norepinephrine anabolism; norepinephrine biosynthesis
Parent terms: is a norepinephrine metabolic process; is a catecholamine biosynthetic process
